Organism: Mus musculus
Source: Enrichr library KOMP2 Mouse Phenotypes 2022
Set type: genes associated with a phenotype
Resource: https://www.mousephenotype.org/

Genes (152):
Aanat, Abcg8, Acbd5, Acmsd, Ahcyl1, Alkbh8, Ampd1, Apbb1ip, Arhgap10, Arhgap30, Arnt, Arpc1b, B3galt1, Batf3, Baz1a, Bcorl1, Bin2, Birc7, Brcc3, C2cd4a, C2cd4b, Camkmt, Capza1, Capza2, Catip,
Cct3, Cd300a, Ceacam5, Chsy3, Cisd1, Coasy, Cog6, Cpt1a, Crppa, Ctso, Ctsz, Cxcl12, Cxcl17, Cyba, Dnpep, Dynlrb2, Edc3, Edem1, Ehmt1, Eif2a, Emcn, Etaa1, Faah, Fbn1, Fbxl19,
Fbxl20, Fbxo38, Fbxo43, Fer, Fndc9, Gemin5, Gnl1, Golph3, Gp1bb, Gp9, Gpr17, Gpsm2, Grin2b, Grm7, Grn, Gtf2e2, Hbs1l, Herc1, Hipk3, Hnrnph1, Itprid1, Kdm1a, Klf7, Larp1, Larp4b,
Lepr, Limd1, Lpin2, Ly6g6d, Lyn, Magix, Man2a1, Mettl23, Mfsd1, Mllt6, Mpig6b, Mpz, Mtmr1, Mtmr2, Nbeal2, Ncf2, Nfix, Nhp2, Parp12, Pbrm1, Pdcd6ip, Pde10a, Pdlim7, Pdzd8, Peds1,
Pes1, Phf20l1, Phf5a, Pla2g2f, Plpp6, Polb, Polr3a, Ppia, Ppp2r3c, Prkab1, Ptp4a2, Ptprs, Rab23, Rasgrp4, Rhpn1, Rit1, Rnaseh2a, Rnf114, Rnf168, Rtn4, Sdc1, Sgms1, Shmt1, Sik3, Slc24a3,
Slc29a3, Slfn14, Snca, Snx14, Ssc5d, Stard10, Strbp, Tagln2, Tbc1d22a, Tceal9, Tcf7l2, Thoc1, Tnip1, Tnks, Tpo, Trappc10, Trappc2l, Trappc9, Ube2d1, Ube2e1, Ube2z, Usp15, Usp32, Wac, Zcchc17,
Zdhhc5, Zswim1

Gene list: Increased Mean Platelet Volume (MP:0002599)
